# Graves' disease

Organism: Homo sapiens
Source: Enrichr library Rare Diseases GeneRIF Gene Lists
Set type: genes associated with a disease
Resource: https://www.ncbi.nlm.nih.gov/gene/about-generif

Genes (157):
ABCB1, ADIPOQ, ADRB1, ADRB2, AIRE, APEX1, BAK1, BAX, BCL2, CACNA1A, CCL5, CCR1, CCR5, CCR6, CD274, CD40, CD40LG, CD80, CD86, CLEC16A, COL13A1, CTLA4, CXCL10, CXCL8, CXCL9,
CXCR3, CXCR5, CYP1A1, CYP27B1, DIO2, DNASE1, DNMT1, DNMT3A, DNMT3B, ESR1, ESR2, FAS, FASLG, FCGR2A, FCGR3B, FCRL3, FCRL5, FGGY, FOXE1, FOXP3, GC, GHRL, GPR174, GSTP1, HAVCR2,
HLA-A, HLA-B, HLA-DPB1, HLA-DQA1, HLA-DQB1, HLA-DRB1, ICAM1, ICOSLG, IFIH1, IFNG, IGF1, IGF1R, IL10, IL12A, IL12B, IL13, IL16, IL17A, IL18, IL1A, IL1B, IL1R1, IL1RN, IL2, IL21,
IL23A, IL23R, IL2RA, IL3, IL37, IL4, IL4R, IL5, IL6, IL7, IL9, INS, IRF1, ITPR3, KCNA1, KCNJ2, KIR3DL1, LGALS9, LRP2, LTA, MBL2, MICA, MIR125A, MIR146A, MIR155,
MIR200A, MIR21, MIR346, MTHFR, NAMPT, NFKB1, NR3C1, PARP1, PDCD1, PODXL, PPARG, PTGS2, PTPN12, PTPN22, PTPRC, RNASET2, SCD, SCGB3A2, SELE, SELL, SERPINE1, SLC22A4, SLC26A4, SLC5A5, SNCA,
SPP1, SSTR1, SSTR2, SSTR3, SSTR4, SSTR5, STAT3, STAT4, STAT6, TAB2, TAP1, TAP2, TG, TGFB1, THY1, TLR10, TLR4, TLR9, TNF, TNFRSF1A, TNFRSF1B, TNFRSF4, TNFSF13B, TNFSF4, TP53,
TPO, TSHB, TSHR, VDR, VEGFA, XRCC1, ZFAT
